Organism: Dictyostelium discoideum
Source: Gene Ontology annotations
Aspect: cellular component
Evidence codes: IBA biological aspect of ancestor; IEA electronic annotation; ISS sequence or structural similarity

Genes annotated directly (3):
- tsg101 (tumor susceptibility gene 101 protein): part of, IBA; ISS PMID:16766083
- vps28 (vacuolar protein sorting 28 family protein): part of, IEA; IBA; ISS PMID:16766083
- vps37 (Modifier of rudimentary family protein): part of, IBA; IEA; ISS PMID:16766083

GO term: ESCRT I complex
An endosomal sorting complex required for transport. It consists of the class E vacuolar protein sorting (Vps) proteins and interacts with ubiquitinated cargoes.
Identifier: GO:0000813
Parent terms: is a ESCRT complex; is a membrane protein complex; part of endosome membrane
